Organism: Homo sapiens
Source: Harmonizome dataset InterPro Predicted Protein Domain Annotations
Set type: protein domain
Association: protein-protein domain associations by sequence similarity to domain signatures
Measurement: association by computational motif search

Genes (13):
UBXN7 UBXN10 FAF2 UBXN2B NSFL1C UBXN6 UBXN1 UBXN8 ASPSCR1 FAF1 UBXN11 UBXN4 UBXN2A

Gene list: UBX domain
Link: https://www.ebi.ac.uk/interpro/entry/IPR001012
